Disease: peroxisomal biogenesis disorder
Species: Xenopus tropicalis
Database: Alliance of Genome Resources disease annotations
Description: A peroxisomal biogenesis disorder that has material basis in defects in PEX genes.
Identifier: DOID:0080377
Synonyms: peroxisome biogenesis disorders
Parent terms: is a peroxisomal disease
Child terms with annotated genes: peroxisome biogenesis disorder 2A (2); peroxisome biogenesis disorder 3A (1); peroxisome biogenesis disorder 4A (1); peroxisome biogenesis disorder 5A (1); peroxisome biogenesis disorder 6A (1); peroxisome biogenesis disorder 7A (1); peroxisome biogenesis disorder 8A (1); peroxisome biogenesis disorder 10A (1); peroxisome biogenesis disorder 11A (1); peroxisome biogenesis disorder 12A (1); peroxisome biogenesis disorder 2B (1); Heimler syndrome 1 (1); Heimler syndrome 2 (1); peroxisome biogenesis disorder 1B (1); peroxisome biogenesis disorder 3B (1); peroxisome biogenesis disorder 4B (1); peroxisome biogenesis disorder 5B (1); peroxisome biogenesis disorder 6B (1); peroxisome biogenesis disorder 7B (1); peroxisome biogenesis disorder 8B (1); peroxisome biogenesis disorder 11B (1); peroxisome biogenesis disorder 10B (1); Peroxisome Biogenesis Disorder, Complementation Group 14 (1); Zellweger syndrome (17)
Evidence codes: IEA electronic annotation

Associated genes (7):
- pex1 (peroxisomal biogenesis factor 1): implicated via orthology, IEA based on PEX1 (Sce)
- pex5 (peroxisomal biogenesis factor 5): implicated via orthology, IEA based on Pex5 (Dme)
- pex5l (peroxisomal biogenesis factor 5-like): implicated via orthology, IEA based on Pex5 (Dme)
- pex6 (peroxisomal biogenesis factor 6): implicated via orthology, IEA based on PEX6 (Sce)
- rhoa.2 (ras homolog gene family, member A, gene 2): implicated via orthology, IEA based on Rho1 (Dme)
- rhob (ras homolog family member B): implicated via orthology, IEA based on Rho1 (Dme)
- rhoc (ras homolog family member C): implicated via orthology, IEA based on Rho1 (Dme)

Further genes annotated to more specific terms (13):
- abcd3 (ATP binding cassette subfamily D member 3)
- nr5a1 (nuclear receptor subfamily 5 group A member 1)
- pex10 (peroxisomal biogenesis factor 10)
- pex11b (peroxisomal biogenesis factor 11 beta)
- pex12 (peroxisomal biogenesis factor 12)
- pex13 (peroxisomal biogenesis factor 13)
- pex16 (peroxisomal biogenesis factor 16)
- pex19 (peroxisomal biogenesis factor 19)
- pex2 (peroxisomal biogenesis factor 2)
- pex26 (peroxisomal biogenesis factor 26)
- pex3 (peroxisomal biogenesis factor 3)
- phyh (phytanoyl-CoA 2-hydroxylase)
- scp2 (sterol carrier protein 2)
